Gene list: JHH6
Species: Homo sapiens
Database: Harmonizome dataset CCLE Cell Line Gene Expression Profiles
Description: cell line derived from liver (Cancer Cell Line Encyclopedia)
Set type: cell line
Association: gene-cell line associations by differential expression of gene across cell lines
Measurement: gene expression by microarray

High expression (198):
LOC644135, PARG, FAM170A, PLEKHA3, NCF2, TLK1, DDX10, ZBTB41, LINC00312, TMEM156, SP3, UGDH, NPAS2, RICTOR, ICE1, CYLC1, VPS26A, KLHL5, WASHC4, TEP1, METTL8, ADSS2, IL36B, UBR3, GCLM,
MATN1, GTF2H1, LOC100505978, DCAF17, RASIP1, TXNDC9, TRAV20, CDKN2B-AS1, CWC22, SRP9, RTN4, DKFZP434J0226, PPARA, MOV10L1, CSNK1A1P1, ADO, PAPPA2, UBLCP1, LOC100506999, STK38L, CDK5RAP2, AGPS, RMDN2, KYNU, NXF5,
CMA1, WDR31, LINC00862, CHML, DMRTA1, LMCD1, DENND5A, METTL5, IBTK, ANXA7, MAP3K20, IGDCC4, LOC100507630, MITD1, CCDC82, SPRTN, GLIS1, TTC23L, ECPAS, TALDO1, DDX21, PAX6, ACTR1B, MRPS16, GREM1,
TMEM255B, IPO7, VPS13A, REV1, FOXK1, SLC22A3, XIAP, GGPS1, TSLP, ZNF367, PCED1B, PROX2, HCG9, EXOC8, YWHAG, OCLM, SYNJ2, SGCA, TRMO, LOC100506790, RTL3, C5orf46, SEMG2, GOT1L1, IGHV2-5,
ROS1, ERCC6, TMEM65, APOL5, SNORD8, ZFP41, KPNA2, PRKRA, SLC1A7, FUBP3, STXBP3, STK32B, EFR3A, CIAO1, BHMT, KCNE5, TREML3P, EIF5B, GPR37L1, SLC25A47, BTG4, UBR4, AHRR, ZFAND5, GPAM,
FBXO4, SOFU1, ARHGAP21, GARIN6, OSER1, COL7A1, PRKAA1, FAM13B, SELE, TTC33, LINC00314, LOC100130691, KIF20B, HCN2, C5orf34, ACSM5, LOC100506358, LOC100505912, LINC00293, RTKN2, SUPV3L1, MEGF6, TGFB2, SAMD8, BUB3,
MSANTD2, CCNB1IP1, PAPLN, ABHD5, IGSF9B, CIMIP6, NR0B1, WDR44, ALDH7A1, AMIGO2, GALNTL5, LDHC, FAM181A-AS1, B3GAT1-DT, C9orf85, TSPAN16, MYADML2, PSPH, USP47, DNAH14, NAMPT, CARS2, ZNF485, MBD3L1, CCDC93,
CIRSR, ZPBP, E2F7, ARHGAP42, LNPK, PTGR1, TLL1, SLC7A11, PCNX2, MORC4, TBC1D8, ADORA2B, CACNA2D3, PCDH11Y, TPPP2, GARNL3, BRD7P3, CXCL9, TRIML2, RIMOC1, AKAP4, SLC4A7, UBASH3B

Low expression (450):
BCAT2, LOC100505710, COX7C, POLR2C, HNRNPCL1, SLC22A31, ASNS, PBX2, MAPK15, RDH13, SIVA1, TMEM161A, ZNF207, TMED3, PIK3R4, SLC25A36, CFAP45, RABEP2, PARL, OR2C1, GPR180, OTOF, FKSG29, ABHD1, BRF2,
TSR2, MRPL53, IST1, SLC7A6OS, SNX4, NUDT16L1, XKR4, NUP93, PPDPF, ZNF747, ZNF646, SRI, APOBEC4, DGUOK, RNF13, WDR5B, GLB1L, RAB3D, COPB2, SLC5A8, HMX1, CIAPIN1, DPY30, DCTN5, NDUFAB1,
TMEM132C, EPHB4, BAZ2A, RNF40, CYP4F2, AP1G1, NPRL3, PSMD3, ACTC1, PI16, RAB5C, ALG3, PIMREG, CR2, NTSR2, IGLV2-14, LINC00612, CTDSP2, H3C11, GGA3, SEC61A1, LOC100505711, MKS1, XPO6, MCF2L,
GYS1, SIAH2, FHIT, TUBGCP4, CYP11B2, GRB2, MRPL28, SSR2, NACC1, TMEM151A, EIF2B5, MTHFD2, LSM6, MED28, SCAMP2, KHNYN, HIF3A, ODF2L, DCUN1D1, PLD6, MLST8, ABT1, PRKX, OTOR, MVK,
CNPY3, FAR1, PCCB, FAM9A, SIGLEC17P, ZNF816, PREB, SNX17, KAT8, MSI2, SLC25A39, TFPT, RNF7, PRG3, LRRC46, WDR83OS, CPT1C, EDC4, PFKM, ZNF219, B3GALT4, ZNF354A, PPIE, MAPK3, MRPS34,
PTGER1, SLX4, NUBP1, XPNPEP1, MED25, CELF4, DNAJC5G, SLC45A4, PRKACA, SMO, RUSF1, COX6B1, WNT10B, BRSK1, APH1A, CXCL10, SENP2, SNRPA, SLC7A3, POLR2H, ATP5ME, NR4A1, ARVCF, CELF3, IL34,
RTBDN, KLF14, FBXW9, AKAP3, ETV7, LDB1, KMT5C, KCTD5, ATG4D, PEX19, E2F4, PDK2, PRIMA1, TBR1, PYCR1, CDH26, SYN1, CWC25, UQCRC2, PMAIP1, DNAJB11, INTS12, AKAP8L, MLX, ARR3,
H3C8, TMEM39A, PCDH20, BGN, DARS2, C9orf163, EDC3, NDUFC1, ATP1B3, DNAJC19, INTS14, NSF, ALDOA, USP49, RRP7A, FAM171A2, BCKDK, MIR1915HG, HSD17B10, UPF1, ESX1, PPP4C, HFM1, MYO7B, C4orf33,
PDXDC1, LOC100505658, DLX3, MAPK14, GUCA2A, VPS25, NXPE3, C6orf15, PRAMEF11, SNX1, HOXD11, OAT, SLC45A3, PVRIG, COQ9, AP3B1, MOGS, KRTAP4-6, PCYT1A, ATP6V1F, FOXO4, XXYLT1, B9D2, EIPR1, CD300C,
ATP6V0C, CALR, TERF2IP, PRPF3, POP4, GTF3C1, PTAFR, INTS9, EIF4G1, EEF1E1, PPIL2, RAB35, FARSA, TUSC2, FUS, SKIC8, ARHGEF10, SSC4D, H2AC4, OR10H2, MFN1, DHX36, TTTY12, GPHB5, H4C3,
LOC100630918, MIR4453HG, EDN3, EIF5A2, DDX1, PCIF1, SH2B1, WFDC12, POM121L12, SERPINA3, ZNF836, SIMC1, OST4, LOC100507351, SENP5, CD81, ATOH7, EEFSEC, GNAT2, CFAP20, FOXJ1, SYPL2, POLR2J, PON1, OAZ2,
SELENOT, SMCP, NDUFB5, SF3B1, GGA2, MRPL47, PCDHGA11, EMX2OS, UBE2I, LOC100507277, GALK1, AP1B1, SLC6A13, RMI2, TAMALIN, EOLA2, TIMM29, ASTE1, NOD2, IL36A, UQCC4, AP2M1, PDP1, SLC12A9, KATNB1,
LOC400655, NDUFA12, ART4, VCF2, N4BP3, VTCN1, SRRM3, CHTOP, IPO13, LINC03040, UBE2NL, DEXI, ACAD9, OSBPL3, ABCD1, RBM23, PRR14, NDUFA3, PIK3R2, SVEP1, NPM1, EIF4A3, LOC100505835, INPP5B, CCL22,
ZNF430, STMN4, R3HCC1L, GTF2H4, USP30, MON1B, COPZ1, GCDH, MRPL10, ARF2P, UBE2O, PEX7, SAMHD1, TM6SF1, KLHDC4, THRAP3, NMT1, HLA-DMB, BABAM1, MAMSTR, TBL3, ZP4, UMOD, MYOZ3, SIRT2,
SLC25A11, C3orf36, FBXL19, TOMM40L, MRPS22, FDXR, GNAT1, SNHG15, SPG11, TGFB3, MAGEF1, TNFRSF13B, GNL3L, LOC100147773, SNRPC, THBS4, AGTR2, CLN3, SMPDL3B, JOSD2, DHX8, PAGR1, TNFRSF4, PPP2R5D, SLC13A5,
HMCES, FCSK, RASL11B, DEDD, CPNE5, CHTF8, UTS2R, OOEP, PLB1, IRF4, SORCS1, SNRNP70, CHD4, METTL22, ABCG8, SZRD1, COPS4, DCAF7, DDIT4L, LTK, CHMP1A, CDC14C, ATP13A5, MPI, GPS1,
POLR1H, ECSIT, CPAMD8, PDP2, MRPS7, CRX, ATP1A3, ANKRD35, BAG4, PSG4, DBNL, DYDC2, CTF1, KLHL12, STX10, FBRS, FKBP6, MMP9, SUPT4H1, ALKBH6, CABLES2, TMSB15B, PHAF1, RCHY1, KGD4,
CIAO3, MRPL38, NPAP1, SEPHS2, TUFM, GFOD2, ZSCAN10, SLC25A24, CNPY2, ELMOD3, PPT2, MPG, DCAF11, LINC00051, ANP32A, TPT1-AS1, ADAMTS12, RAD23A, NDUFB7, DDX23, NDUFA13, RHOH, PSME3IP1, THAP11, RFPL1S
